# GTPase regulator activity (GO:0030695)

Organism: Mus musculus
Source: miEAA, GO Annotations indirect mature

microRNAs (14):
mmu-miR-340-5p, mmu-miR-139-5p, mmu-miR-181a-5p, mmu-miR-743b-3p, mmu-miR-17-5p, mmu-miR-1912-3p, mmu-miR-324-3p, mmu-miR-494-3p, mmu-miR-743a-3p, mmu-miR-15a-5p, mmu-miR-1934-5p, mmu-miR-136-5p, mmu-miR-223-3p, mmu-miR-5135
